Organism: Macaca mulatta
Source: Gene Ontology annotations
Aspect: molecular function
Evidence codes: IBA biological aspect of ancestor; IEA electronic annotation

Genes annotated directly (3):
- CD1C (CD1c molecule): enables, IBA; IEA
- LBP (lipopolysaccharide binding protein): enables, IEA
- TLR6 (toll like receptor 6): enables, IBA; IEA

Genes annotated directly: enables, IBA (6):
- CD1A (CD1a molecule)
- CD1B (CD1b molecule)
- CD1D (CD1d molecule)
- CD1E (CD1e molecule)
- TLR1 (toll like receptor 1)
- TLR10 (toll like receptor 10)

Further genes annotated to more specific terms (1):
TLR2

GO term: lipopeptide binding
Binding to a lipopeptide, any of a group of organic compounds comprising two or more amino acids linked by peptide bonds and containing a nonprotein group consisting of a lipid or lipids.
Identifier: GO:0071723
Parent terms: is a lipid binding
Child terms with annotated genes: triacyl lipopeptide binding (1); diacyl lipopeptide binding (1)
